Organism: Mus musculus
Source: Mouse Genome Informatics, Mammalian Phenotype annotations of single-gene genotypes

Genes whose perturbation gives this phenotype (2):
- Tbx15 (T-box 15): Tbx15<tm1Akis>/Tbx15<tm1Akis> PMID:15652702
- Bmp5 (bone morphogenetic protein 5): Bmp5<se>/Bmp5<se> PMID:24539717

Phenotype: decreased diameter of humerus
reduced width of the cross-sectional distance that extends from one lateral edge of the humerus, through its center and to the opposite lateral edge
Identifier: MP:0008154
Synonyms: decreased outer diameter of humerus; decreased periosteal diameter of humerus; reduced diameter of humerus; reduced outer diameter of humerus; reduced periosteal diameter of humerus; thin humerus
Parent terms: is a abnormal humerus morphology; is a decreased diameter of long bones
